# Ropivacaine

Organism: Homo sapiens
Source: Enrichr library IDG Drug Targets 2022
Set type: protein targets of a drug or compound
Resource: https://drugcentral.org/

Genes (9):
- SCN4A (sodium voltage-gated channel alpha subunit 4)
- SCN8A (sodium voltage-gated channel alpha subunit 8)
- SCN5A (sodium voltage-gated channel alpha subunit 5)
- SCN2A (sodium voltage-gated channel alpha subunit 2)
- SCN3A (sodium voltage-gated channel alpha subunit 3)
- SCN10A (sodium voltage-gated channel alpha subunit 10)
- SCN9A (sodium voltage-gated channel alpha subunit 9)
- KCNK3 (potassium two pore domain channel subfamily K member 3)
- SCN1A (sodium voltage-gated channel alpha subunit 1)
